Organism: Homo sapiens
Source: Enrichr library Jensen TISSUES
Set type: genes or proteins expressed in a tissue or cell type
Resource: http://tissues.jensenlab.org/

Genes (12):
CYP19A1, RSPO1, PISRT1, RAB37, PATL2, CDK20, FOXL2, PSMD5, DMRT1, AMH, SRY, SOX9

Gene set: Ovotestis
